GOBP_NATURAL_KILLER_CELL_ACTIVATION_INVOLVED_IN_IMMUNE_RESPONSE
Homo sapiens, MSigDB 2026.2.Hs, GO biological process

natural killer cell activation involved in immune response

Exact source: GO:0002323

Members (27):
IFNA4, IL12B, IFNA5, CD244, IFNA2, NKG7, IFNA14, IFNE, IFNA6, KLRC2, IFNB1, KLRF2, CORO1A, IFNK, LAMP1, HLA-F, IFNW1, CD160, VAMP7, AP1G1, IFNA10, FCGR3A, IFNA17, IFNA16, IFNA8,
IFNA7, IFNA21
